Gene set: mitotic sister chromatid segregation (GO:0000070)
Species: Saccharomyces cerevisiae
Database: YeastEnrichr library GO Biological Process 2018
Set type: genes annotated to a Gene Ontology biological process

Genes (66):
- SMC1 (cohesin subunit SMC1)
- IRR1 (cohesin subunit IRR1)
- TUB4 (gamma-tubulin)
- DCC1 (Dcc1p)
- NSL1 (MIND complex subunit NSL1)
- HIR1 (Hir1p)
- ECO1 (Eco1p)
- CIN8 (kinesin motor protein CIN8)
- SPC72 (gamma-tubulin complex subunit SPC72)
- BUR2 (Bur2p)
- ELG1 (Elg1p)
- BIM1 (microtubule-binding protein BIM1)
- BIK1 (Bik1p)
- VIK1 (Vik1p)
- NPA3 (GTPase NPA3)
- ESP1 (separase)
- SGS1 (ATP-dependent DNA helicase SGS1)
- CTF4 (chromatin-binding protein CTF4)
- SRC1 (Src1p)
- TOP1 (DNA topoisomerase 1)
- TUB3 (alpha-tubulin TUB3)
- BRN1 (condensin subunit BRN1)
- HIR2 (Hir2p)
- RMI1 (Rmi1p)
- TOP3 (DNA topoisomerase 3)
- SCC4 (cohesin-loading factor complex subunit SCC4)
- RAD30 (DNA-directed DNA polymerase eta)
- TUB1 (alpha-tubulin TUB1)
- YCS4 (condensin subunit YCS4)
- KAR3 (Kar3p)
- TUB2 (beta-tubulin)
- CSE4 (centromeric DNA-binding histone H3-like protein CSE4)
- SCC2 (cohesin-loading factor complex subunit SCC2)
- MND2 (Mnd2p)
- FIN1 (Fin1p)
- ESC2 (Esc2p)
- BIR1 (survivin)
- TOF1 (Tof1p)
- PDS5 (sister chromatid cohesion factor PDS5)
- CIK1 (Cik1p)
- UBC9 (E2 SUMO-conjugating protein UBC9)
- POL30 (proliferating cell nuclear antigen)
- CSM3 (Csm3p)
- YHS7 (mRNP network protein YHS7)
- SMC2 (condensin subunit SMC2)
- YCG1 (condensin subunit YCG1)
- ASE1 (Ase1p)
- SMC4 (condensin subunit SMC4)
- DYN1 (dynein heavy chain)
- SHE1 (She1p)
- POL2 (DNA polymerase epsilon catalytic subunit)
- MCK1 (serine/threonine/tyrosine protein kinase MCK1)
- GPN3 (putative signal sequence-binding GTPase GPN3)
- DSN1 (MIND complex subunit DSN1)
- CHL1 (DNA helicase)
- CTF8 (Ctf8p)
- MCD1 (kleisin alpha)
- KIP3 (tubulin-dependent ATPase KIP3)
- SPC110 (Spc110p)
- SGO1 (Sgo1p)
- MTW1 (MIND complex subunit MTW1)
- MPS3 (Mps3p)
- RAD61 (Rad61p)
- CTF18 (Ctf18p)
- SMC3 (cohesin subunit SMC3)
- TVP38 (Tvp38p)
